# Basal cell:Undefined

Organism: Homo sapiens
Source: Enrichr library CellMarker Augmented 2021
Set type: marker genes of a cell type
Resource: http://biocc.hrbmu.edu.cn/CellMarker/

Genes (100):
- ABCC3 (ATP binding cassette subfamily C member 3)
- ADIRF (adipogenesis regulatory factor)
- AHR (aryl hydrocarbon receptor)
- ALDH3B1 (aldehyde dehydrogenase 3 family member B1)
- ANXA1 (annexin A1)
- ANXA11 (annexin A11)
- ANXA2 (annexin A2)
- ANXA4 (annexin A4)
- ATP6V0E1 (ATPase H+ transporting V0 subunit e1)
- B2M (beta-2-microglobulin)
- BCL3 (BCL3 transcription coactivator)
- CAPG (capping actin protein, gelsolin like)
- CASP1 (caspase 1)
- CASP4 (caspase 4)
- CAST (calpastatin)
- CD14 (CD14 molecule)
- CD44 (CD44 molecule (IN blood group))
- CD55 (CD55 molecule (Cromer blood group))
- CD63 (CD63 molecule)
- CD68 (CD68 molecule)
- CEBPB (CCAAT enhancer binding protein beta)
- CEBPD (CCAAT enhancer binding protein delta)
- COXFA4L3 (cytochrome c oxidase associated subunit FA4L3)
- CSTB (cystatin B)
- CTSA (cathepsin A)
- CTSB (cathepsin B)
- CTSD (cathepsin D)
- CXCL1 (C-X-C motif chemokine ligand 1)
- CXCL16 (C-X-C motif chemokine ligand 16)
- CXCL8 (C-X-C motif chemokine ligand 8)
- DRAM1 (DNA damage regulated autophagy modulator 1)
- EMP1 (epithelial membrane protein 1)
- FOSL2 (FOS like 2, AP-1 transcription factor subunit)
- FTH1 (ferritin heavy chain 1)
- GBP1 (guanylate binding protein 1)
- GBP2 (guanylate binding protein 2)
- GBP3 (guanylate binding protein 3)
- GPNMB (glycoprotein nmb)
- GRN (granulin precursor)
- GSN (gelsolin)
- HFE (homeostatic iron regulator)
- HLA-A (major histocompatibility complex, class I, A)
- HLA-E (major histocompatibility complex, class I, E)
- HMOX1 (heme oxygenase 1)
- ICAM1 (intercellular adhesion molecule 1)
- IER3 (immediate early response 3)
- IFI30 (IFI30 lysosomal thiol reductase)
- IFI35 (interferon induced protein 35)
- IFIT3 (interferon induced protein with tetratricopeptide repeats 3)
- IL10RB (interleukin 10 receptor subunit beta)
- IL13RA1 (interleukin 13 receptor subunit alpha 1)
- IL18 (interleukin 18)
- IL1R1 (interleukin 1 receptor type 1)
- IL1RN (interleukin 1 receptor antagonist)
- IRF9 (interferon regulatory factor 9)
- ITPRIPL2 (ITPRIP like 2)
- KLF4 (KLF transcription factor 4)
- LAMB3 (laminin subunit beta 3)
- LGALS1 (galectin 1)
- LGALS3 (galectin 3)
- LRP10 (LDL receptor related protein 10)
- LTBR (lymphotoxin beta receptor)
- MGLL (monoglyceride lipase)
- MVP (major vault protein)
- MYOF (myoferlin)
- NFE2L2 (NFE2 like bZIP transcription factor 2)
- NPC2 (NPC intracellular cholesterol transporter 2)
- OAS1 (2'-5'-oligoadenylate synthetase 1)
- PARP12 (poly(ADP-ribose) polymerase family member 12)
- PI3 (peptidase inhibitor 3)
- PLAUR (plasminogen activator, urokinase receptor)
- PLEK2 (pleckstrin 2)
- PLP2 (proteolipid protein 2)
- PLSCR1 (phospholipid scramblase 1)
- POLD4 (DNA polymerase delta 4, accessory subunit)
- PSMB8 (proteasome 20S subunit beta 8)
- RIN2 (Ras and Rab interactor 2)
- S100A10 (S100 calcium binding protein A10)
- S100A11 (S100 calcium binding protein A11)
- S100A4 (S100 calcium binding protein A4)
- S100A6 (S100 calcium binding protein A6)
- SAT1 (spermidine/spermine N1-acetyltransferase 1)
- SECTM1 (secreted and transmembrane 1)
- SERPINB1 (serpin family B member 1)
- SERPINB8 (serpin family B member 8)
- SGK1 (serum/glucocorticoid regulated kinase 1)
- SLC31A2 (solute carrier family 31 member 2)
- SLC67A1-AS (SLC67A1 antisense RNA)
- ST6GALNAC2 (ST6 N-acetylgalactosaminide alpha-2,6-sialyltransferase 2)
- TAP1 (transporter 1, ATP binding cassette subfamily B member)
- TBC1D2 (TBC1 domain family member 2)
- TGFBI (transforming growth factor beta induced)
- TIMP1 (TIMP metallopeptidase inhibitor 1)
- TMBIM1 (transmembrane BAX inhibitor motif containing 1)
- TMEM9B (TMEM9 domain family member B)
- TRADD (TNFRSF1A associated via death domain)
- TSPO (translocator protein)
- TYMP (thymidine phosphorylase)
- VDR (vitamin D receptor)
- WIPI1 (WD repeat domain, phosphoinositide interacting 1)
